Organism: Homo sapiens
Source: miEAA, miRTarBase mature

microRNAs (2):
- hsa-miR-128-3p
- hsa-miR-335-5p

microRNA set: LILRB5
